# P-type Ion Transporter Activity (GO:0015662)

Organism: Homo sapiens
Source: Enrichr library GO Molecular Function 2026
Set type: genes annotated to a Gene Ontology molecular function
Resource: http://www.geneontology.org/

Genes (13):
ATP2B1 ATP2B2 ATP2B3 ATP7A ATP2C1 TMEM94 ATP2A2 ATP2A3 ATP13A1 ATP7B ATP2C2 ATP2B4 ATP2A1
